Disease: preaxial polydactyly II
Species: Caenorhabditis elegans
Database: Alliance of Genome Resources disease annotations
Description: A polydactyly characterized by the presence of 3 phalanges within the thumb that has material basis in heterozygous mutation in the ZRS, a regulatory element of SHH, on chromosome 7q36.
Identifier: DOID:0060986
Synonyms: polydactyly of a triphalangeal thumb; POLYDACTYLY OF TRIPHALANGEAL THUMB; PPD2; TPT; TPT-PS syndrome; triphalangeal thumb with polydactyly
Parent terms: is a autosomal dominant disease; is a Congenital Foot Deformities; is a Preaxial Polydactyly
Evidence codes: IEA electronic annotation

Associated genes (6):
- lmbr-1 (LIMR family protein R05D3.2): implicated via orthology, IEA based on LMBR1 (Hsa)
- wrt-1 (Warthog protein 1 N-product): implicated via orthology, IEA based on SHH (Hsa)
- wrt-4 (Warthog protein 4 N-product): implicated via orthology, IEA based on SHH (Hsa)
- wrt-6 (Warthog protein 6 N-product): implicated via orthology, IEA based on SHH (Hsa)
- wrt-7 (Warthog protein 1): implicated via orthology, IEA based on SHH (Hsa)
- wrt-8 (Warthog protein 8 N-product): implicated via orthology, IEA based on SHH (Hsa)
